GO term: calcium import into the mitochondrion
Species: Xenopus tropicalis
Database: Gene Ontology annotations
Description: A process in which a calcium ion (Ca2+) is transported from the cytosol into the mitochondrial matrix.
Identifier: GO:0036444
Synonyms: calcium ion transmembrane import into mitochondrion; mitochondrial calcium uptake
Parent terms: is a mitochondrial calcium ion transmembrane transport
Aspect: biological process
Evidence codes: IBA biological aspect of ancestor; IEA electronic annotation; ISS sequence or structural similarity

Genes annotated directly (7):
- mcur1 (mitochondrial calcium uniporter regulator 1): acts upstream of or within, ISS
- mcub (mitochondrial calcium uniporter dominant negative beta subunit): involved in, IBA
- smdt1 (single-pass membrane protein with aspartate-rich tail 1): acts upstream of or within, IEA; ISS
- micu1 (mitochondrial calcium uptake 1): acts upstream of or within, IEA | involved in, IBA
- micu3 (mitochondrial calcium uptake family member 3): acts upstream of or within, IEA | involved in, IBA
- mcu (mitochondrial calcium uniporter): involved in, IBA
- micu2 (mitochondrial calcium uptake 2): acts upstream of or within, IEA | involved in, IBA
